Compound: 875639-71-7
Species: Homo sapiens
Database: DSigDB
Evidence: kinase inhibitor profiling, Roche panel

Targets (1):
- MAP4K4 (mitogen-activated protein kinase kinase kinase kinase 4): Ki 7.94328 nM
